Organism: Homo sapiens
Source: Enrichr library Achilles fitness
Set type: genes whose shRNA knockdown changes the fitness of a cancer cell line more than in other lines
Resource: http://www.broadinstitute.org/achilles

Fitness increased (128):
- ARNT (aryl hydrocarbon receptor nuclear translocator)
- PTPN7 (protein tyrosine phosphatase non-receptor type 7)
- FASN (fatty acid synthase)
- PRPF18 (pre-mRNA processing factor 18)
- CPSF2 (cleavage and polyadenylation specific factor 2)
- RNF20 (ring finger protein 20)
- RAB31 (RAB31, member RAS oncogene family)
- RPA3 (replication protein A3)
- SLC45A2 (solute carrier family 45 member 2)
- UBE2D2 (ubiquitin conjugating enzyme E2 D2)
- GPR75 (G protein-coupled receptor 75)
- EIF3F (eukaryotic translation initiation factor 3 subunit F)
- SLC35A4 (solute carrier family 35 member A4)
- KMT2A (lysine methyltransferase 2A)
- RNF144B (ring finger protein 144B)
- RBM25 (RNA binding motif protein 25)
- SF3B4 (splicing factor 3b subunit 4)
- PPP4C (protein phosphatase 4 catalytic subunit)
- EEF2 (eukaryotic translation elongation factor 2)
- RPS8 (ribosomal protein S8)
- SEC24D (SEC24 homolog D, COPII component)
- SSRP1 (structure specific recognition protein 1)
- ISY1 (ISY1 spliceosome associated protein)
- SNRPB (small nuclear ribonucleoprotein polypeptides B and B1)
- TRIR (telomerase RNA component interacting RNase)
- PRSS48 (serine protease 48)
- SUPT6H (SPT6 homolog, histone chaperone and transcription elongation factor)
- MCHR1 (melanin concentrating hormone receptor 1)
- EVPL (envoplakin)
- SON (SON DNA and RNA binding protein)
- BCL2L1 (BCL2 like 1)
- IMMP1L (inner mitochondrial membrane peptidase subunit 1)
- EFTUD2 (elongation factor Tu GTP binding domain containing 2)
- EIF2B2 (eukaryotic translation initiation factor 2B subunit beta)
- HMGB1 (high mobility group box 1)
- MAPK4 (mitogen-activated protein kinase 4)
- RPL5 (ribosomal protein L5)
- UBR5 (ubiquitin protein ligase E3 component n-recognin 5)
- KCNJ2 (potassium inwardly rectifying channel subfamily J member 2)
- SLC26A6 (solute carrier family 26 member 6)
- PUF60 (poly(U) binding splicing factor 60)
- RAB15 (RAB15, member RAS oncogene family)
- CCND2 (cyclin D2)
- PSMA7 (proteasome 20S subunit alpha 7)
- RND3 (Rho family GTPase 3)
- PSMC4 (proteasome 26S subunit, ATPase 4)
- EIF2S2 (eukaryotic translation initiation factor 2 subunit beta)
- EBNA1BP2 (EBNA1 binding protein 2)
- CXCR6 (C-X-C motif chemokine receptor 6)
- SLC10A4 (solute carrier family 10 member 4)
- CNOT7 (CCR4-NOT transcription complex subunit 7)
- TM7SF2 (transmembrane 7 superfamily member 2)
- SUPT5H (SPT5 homolog, DSIF elongation factor subunit)
- MAP3K8 (mitogen-activated protein kinase kinase kinase 8)
- PSMA2 (proteasome 20S subunit alpha 2)
- COL5A2 (collagen type V alpha 2 chain)
- MCM2 (minichromosome maintenance complex component 2)
- RRM2 (ribonucleotide reductase regulatory subunit M2)
- CCL24 (C-C motif chemokine ligand 24)
- CWC22 (CWC22 spliceosome associated protein)
- EIF3E (eukaryotic translation initiation factor 3 subunit E)
- CALU (calumenin)
- S100A6 (S100 calcium binding protein A6)
- HCFC2 (host cell factor C2)
- FIP1L1 (factor interacting with PAPOLA and CPSF1)
- GFUS (GDP-L-fucose synthase)
- DDB1 (damage specific DNA binding protein 1)
- WNK1 (WNK lysine deficient protein kinase 1)
- SF3B1 (splicing factor 3b subunit 1)
- PAQR5 (progestin and adipoQ receptor family member 5)
- HNRNPK (heterogeneous nuclear ribonucleoprotein K)
- KRTAP23-1 (keratin associated protein 23-1)
- HSDL2 (hydroxysteroid dehydrogenase like 2)
- NAA10 (N-alpha-acetyltransferase 10, NatA catalytic subunit)
- RBM17 (RNA binding motif protein 17)
- SULT2A1 (sulfotransferase family 2A member 1)
- PSMD7 (proteasome 26S subunit, non-ATPase 7)
- SRSF7 (serine and arginine rich splicing factor 7)
- SRCAP (Snf2 related CREBBP activator protein)
- TOMM40 (translocase of outer mitochondrial membrane 40)
- ARCN1 (archain 1 coat protein complex I subunit delta)
- ATP6V0C (ATPase H+ transporting V0 subunit c)
- BMP7 (bone morphogenetic protein 7)
- SLA2 (Src like adaptor 2)
- PSMD8 (proteasome 26S subunit, non-ATPase 8)
- RPS29 (ribosomal protein S29)
- RPP40 (ribonuclease P/MRP subunit p40)
- GADD45G (growth arrest and DNA damage inducible gamma)
- BCCIP (BRCA2 and CDKN1A interacting protein)
- GRIN3A (glutamate ionotropic receptor NMDA type subunit 3A)
- HNRNPU (heterogeneous nuclear ribonucleoprotein U)
- PLA2G3 (phospholipase A2 group III)
- RANBP2 (RAN binding protein 2)
- HNRNPH3 (heterogeneous nuclear ribonucleoprotein H3)
- ADGRE3 (adhesion G protein-coupled receptor E3)
- COPS2 (COP9 signalosome subunit 2)
- TIAM1 (TIAM Rac1 associated GEF 1)
- HLA-DRB5 (major histocompatibility complex, class II, DR beta 5)
- PRPF8 (pre-mRNA processing factor 8)
- NUP93 (nucleoporin 93)
- HES4 (hes family bHLH transcription factor 4)
- HNF4G (hepatocyte nuclear factor 4 gamma)
- TRIM39-RPP21 (TRIM39-RPP21 readthrough)
- HAS1 (hyaluronan synthase 1)
- POLR2E (RNA polymerase II, I and III subunit E)
- ISY1-RAB43 (ISY1-RAB43 readthrough)
- ZNF239 (zinc finger protein 239)
- DDX18 (DEAD-box helicase 18)
- GCNT2 (glucosaminyl (N-acetyl) transferase 2 (I blood group))
- USP17L5 (ubiquitin specific peptidase 17 like family member 5)
- RAB5B (RAB5B, member RAS oncogene family)
- RORA (RAR related orphan receptor A)
- NUP205 (nucleoporin 205)
- GPR143 (G protein-coupled receptor 143)
- POLA1 (DNA polymerase alpha 1, catalytic subunit)
- VN1R5 (vomeronasal 1 receptor 5 (gene/pseudogene))
- APBB3 (amyloid beta precursor protein binding family B member 3)
- RPP21 (ribonuclease P subunit p21)
- ESPL1 (extra spindle pole bodies like 1, separase)
- PSMD1 (proteasome 26S subunit, non-ATPase 1)
- SF3A2 (splicing factor 3a subunit 2)
- HYLS1 (HYLS1 centriolar and ciliogenesis associated)
- TAF2 (TATA-box binding protein associated factor 2)
- SMARCE1 (SWI/SNF related BAF chromatin remodeling complex subunit E1)
- RPL6 (ribosomal protein L6)
- WARS1 (tryptophanyl-tRNA synthetase 1)
- MYCN (MYCN proto-oncogene, bHLH transcription factor)
- ALDOA (aldolase, fructose-bisphosphate A)

Fitness decreased (107):
CD8B, KRT6A, ALG5, HTR2B, TRIML1, CST11, KCNH8, ARPIN-AP3S2, FBLN1, SLC37A2, ZNF792, BAZ2B, ADAMTS6, RNF138, MED1, NUDT9, BCL7C, MC4R, GALNT18, POU4F3, SLC16A12, GPX5, PDE9A, CTR9, ARF4,
ERBIN, CYP2R1, KHDRBS1, CLPB, ADAM12, TUBA3C, LMO4, PRKCE, ZFP36L2, DCP1B, POP1, KCNK4, BMPR2, GREB1, GJA1, CLSTN2, ADIPOR2, OSTM1, SPSB1, LOC93432, EBAG9, FOXR1, NPY4R, PIK3R1, NAALAD2,
GLE1, ALDH1A3, PON1, TNKS, FOXK1, CDH3, NTRK3, FCRLA, FOXK2, MAD1L1, CNNM4, CELF3, TSC22D3, TEAD1, ANXA8L1, SSX7, PHKG1, PGM3, PPIH, NFAT5, ZNF93, SLC37A1, CABP1, NFIC, EMC1,
HTR1E, ALG13, ING2, TTC23, IGFBP5, EPB41, EIF2AK2, CUL5, TWF1, SLC39A12, KIFC1, PSIP1, GMPR, AASDHPPT, FREM1, PRKAR1A, ERI1, ZNF35, ANGPT2, CHML, CWC15, CENPF, APOA5, GYS2, ZNF420,
ANXA8, ZNF568, PAPPA, UGP2, IRF4, GPR83, UHRF2

Gene set: LN443-central nervous system
